PMC6428091 F1
Homo sapiens, Enrichr library PFOCR Pathways 2023

Study: PMC6428091
Set type: genes read from a pathway figure of a published paper
Resource: https://pfocr.wikipathways.org/

Genes (9):
LPA, PEX10, G6PDX, G6PD, EDA, GLA, GPD1, FAS, PEX3
